# tRNA-dihydrouridine17 synthase activity

Organism: Saccharomyces cerevisiae S288C
Source: Gene Ontology annotations
Aspect: molecular function
Evidence codes: EXP inferred from experiment; IEA electronic annotation; IMP mutant phenotype

Catalysis of the reaction: a 5,6-dihydrouracil17 in tRNA + NAD(P) = H+ + a uracil17 in tRNA + NAD(P)H.

Genes annotated directly (1):
- DUS1 (tRNA dihydrouridine synthase): enables, EXP PMID:12003496; IMP PMID:14970222; IEA

Identifier: GO:0102263
Parent terms: is a tRNA dihydrouridine synthase activity
